Perichondrium
Homo sapiens, Enrichr library Jensen TISSUES

Set type: genes or proteins expressed in a tissue or cell type
Resource: http://tissues.jensenlab.org/

Genes (28):
A1BG, ACAN, BGLAP, BMP2, BMP4, BMP7, COL10A1, COL2A1, EMILIN3, FGF18, FGFR3, GDF5, IGF1, IHH, MATN1, MMP13, PTHLH, RUNX2, SOX5, SOX6, SOX9, SP7, TGFB1, TGFB3, TNC,
VCAN, WNT5B, WRAP73
